Organism: Homo sapiens
Source: ENCORI (starBase), predicted sites supported by Argonaute CLIP-seq

Targets (928):
ZNF707, ZNF468, USP1, OTUD4, TOMM70, QTRT2, CHURC1, ZNF267, NAA50, PRKCA, ENPP4, UBE2QL1, UCK1, PRKD3, MAP3K9, PABPC4, ZSWIM3, CHIC1, RARG, PSD4, RNF114, FRS2, STK4, ZBTB24, SMG1,
OXR1, TNFAIP1, SLC30A7, CLCN6, IKZF2, DAG1, TAOK1, ARHGEF39, DDX6, TNPO1, STRIP2, LIN9, MED14, PCDHGA10, CDC42EP1, ATP1A2, CUX1, TAB2, AK2, AQP3, CERS6, SLC19A2, GPC1, AFDN, H2AZ1,
SRSF3, GID8, ZCCHC3, PNMA8A, PRNP, POLR2H, EGFR, CAV1, TNS4, SLC25A30, ZBTB41, BCKDHA, PIM2, CNNM3, EIF5, BMPR2, IRS2, GALNT6, LRRFIP1, RNF6, SPCS3, VPS13C, CRTC2, TMTC3, RC3H1,
CLN6, MAP1LC3B, NR2C2, CD59, VPS41, ITGB5, HAUS3, PHF20, RBBP9, NSD1, NOTCH3, SHANK3, CDC37, TTI1, UBXN2B, PREX2, NIPAL1, RALB, MIMS2, PCDHGB3, ADD2, ZNF346, FMNL2, SLC22A23, ADAM10,
AHNAK, RFWD3, KIDINS220, ASB6, HADHB, GINS1, TMED10, PCDHAC2, SH3PXD2A, S100A16, SLC29A4, BCL2L11, TUBGCP5, CAPN2, TSLIG3A, EGR1, CPSF2, TARS1, ZNF124, HOXA10, PCDHGA4, EFNB2, DDOST, PTPRE, KIF5B,
SECISBP2L, E2F3, PREX1, GATAD2A, CLSTN1, CADM1, ISY1-RAB43, PCDHA10, TMEM165, SUSD5, LAMTOR5, GFAP, AC093884.1, CTSB, CCDC47, DDX3Y, NUP188, ARHGAP32, PSMD5, EPAS1, CCNY, TMPPE, GGA3, FZD5, RDH11,
NREP, FADS1, MIDEAS, ST8SIA3, RUNDC1, RFX6, ARL5A, FZD4, TMEM80, KBTBD2, GRHL1, RRM2B, SPRTN, LZTS3, MTG2, APC, MTMR12, MAPK1, NKAPD1, SCRN1, PCDHGA12, PALS1, PCDHGA2, PCDHGA11, PTGR3,
BNIP2, ABL1, NOB1, MIS12, TBK1, VDR, MCL1, ERRFI1, TYW3, ULK1, NAT14, UNKL, SRF, ATP2B4, PBLD, REPIN1, PURB, GPD2, UHRF1, SAR1A, SLC39A6, KCTD20, AC068946.2, ZBTB33, IQGAP1,
SRXN1, RNF13, PCDHGA8, DIAPH1, VPS51, TDG, CSTF1, COMMD2, SCD, CRK, LPAR1, ACTR2, INAVA, C3orf52, RNF215, TOR3A, CCNL2, TECPR1, CHD7, ABI2, PCDHGA6, ASB1, APLN, LIMS1, FRAT2,
MCFD2, NCAM1, RGL1, PLXNA1, ASPH, SYNPO, SFPQ, GULP1, ZNF136, ABCC3, UBA52, PCDHGA5, SLC11A2, PDCD7, PNKD, BSDC1, ONECUT2, NKRF, WBP1L, HIC2, ITM2C, DCPH1, ING5, RNASEH2C, CASK,
ZXDC, DYRK1A, ZNF655, SERPINE1, BCAT1, SPARC, SLC39A9, MTMR4, HLF, SF3A3, RGS3, RNF4, IGF1R, CRTAP, GNB4, AP3D1, MACF1, SLC38A1, ZFAND3, SEC62, ZEB2, NRSN2, SLC25A38, RAB6A, ANKRD10,
LRRC59, MAN2A2, GID4, LSP1, AEN, SSR3, PPP1R3D, AC244197.3, TGFBR1, PCDHA5, BPNT2, CANT1, KIF1B, ARL1, ADARB1, ZNF24, ADIPOR2, RASSF2, CAPZB, SERINC1, SLC60A2, FAM3C, FLT4, PRKAA2, GAPVD1,
CNTNAP1, SLF2, MYO1E, MIER1, FGFR1, BRIP1, PTPN11, CCNT2, PAFAH1B1, DDX50, DHTKD1, ATP9A, CTNNBIP1, SGPP1, MED6, METTL16, DAP, FKRP, NOTCH2, CCDC25, SH3BP2, SPTBN2, EMP1, RGMB, SUPT4H1,
Z83844.1, LCLAT1, ENTR1, DPP9, REXO2, SLC7A11, CBX3, RAN, TRIB3, TUFM, CCDC186, PCDHGC5, FAM131B, TRAK2, WNT10B, PDHB, PCDHGC4, NCEH1, SGTB, GOPC, PCDHGB2, VCAN, KHDC4, NF1, NIN,
ELMO1, AC004687.2, HBS1L, HOMER1, LRATD2, UBA6, MYLK, PCDHA6, ILF3, ATF1, RPRD1B, BLOC1S5-TXNDC5, LPL, RBFOX1, MRFAP1L1, UTP25, SH3BP4, PCDHA7, ATP13A3, LAPTM4B, TSPYL1, PRKCE, PEX19, PAAF1, TMED3,
COL5A1, TUBA1A, CDC50A, SUMO1, SOWAHC, DDX54, CDC7, CGNL1, TRIM23, VMA21, LDLR, CEP290, PCDHGC3, NAA20, B3GALNT2, SMURF1, HECA, FASN, PCDHGA3, MKI67, PAK4, ARPP19, NUDT15, KPNA6, AP1S3,
SCG3, RBM17, PPM1F, FBRS, KIF3C, DDX49, DICER1, TBC1D25, SOD2, CLPTM1, RAB8B, CDCA4, SARAF, USP47, SLC33A1, GRIA1, MACIR, CMBL, GRHL2, CMTR1, GPR137B, MAP3K7, CEP15, MBTD1, E2F5,
ACTMAP, PCDHAC1, ST3GAL2, LBH, MECP2, PCDHGA1, SLC7A6, CRLF3, PRKACB, ARL4C, MSN, BRWD1, PIK3C2A, P3H4, REEP4, CAVIN1, ADCY7, DMXL1, ALG10B, SCRT2, TBC1D16, TFRC, FSTL1, USP6NL, KLHL24,
AC011462.1, VOPP1, KLHL42, ESR1, EPDR1, XIAP, COA7, TMEM127, MRFAP1, HIGD1A, HSPG2, WNK1, ALPP, IL1A, KCNK1, GRK3, FGF2, TMEM223, NUDT21, PCDHA8, TBC1D14, SDC4, SERTAD2, SAP18, PCDHA3,
STOX2, PIP4P1, CLVS1, RAB3B, HNRNPA3, RBSN, HTR2A, SRSF6, INPP4A, CPD, MKNK2, SOAT1, PREPL, PHLDA1, PRKAB2, GRK4, YY1, RAD21, UBTF, UBL3, PLS3, MRPL42, DKC1, GFOD1, MYO1C,
FBXW11, B3GALNT1, GJC1, ADGRG6, SDE2, GABPB2, XXYLT1, ANKRD52, CDS2, TMEM248, MIGA1, MRTFB, DNAJC16, DEK, CDK6, SLC71A2, SEPTIN10, STK25, ADAR, LZTR1, GAD1, GYS1, DPYSL2, NIPAL3, PSAT1,
CYBRD1, TXNDC9, FBXO10, PPP1R16B, TMEM203, SMARCD1, MARCKSL1, H3-3B, TMEM129, SAMD4B, SPINK1, KIAA0930, SREK1, RCOR1, PCDHGB5, SSH2, TSTD2, PPFIBP1, RIC8B, AGL, TPRA1, CAPZA1, EXTL3, SERAC1, PRKX,
CDH13, GSK3B, NONO, C22orf39, CHST3, SYT9, RTL10, NOG, RAPGEF1, RCCD1, LARP4, POLR3F, TBX3, RAB1A, AJUBA, RETREG2, HSPA8, AXL, ACBD5, SMARCAD1, PCDHA11, AL591806.2, TRIM14, PCGF5, KIAA1191,
BNIP3L, ROBO4, CMTM6, PLEKHA1, NEDD4L, ZNF768, MYO5A, IPO9, CHD2, SLITRK5, NCBP2, IRAK1, VPS37B, AGRN, LTAP1, MED13, RAB11FIP1, PLIN3, PCDHGA7, SC5D, KCTD5, IDS, KCTD12, STK32B, SYNJ2,
SEMA3D, CREBRF, STARD7, RNF125, MRPL49, HACD3, SLC6A17, PITPNB, RFFL, PLAGL2, TMBIM1, PTS, ITGAV, RPL39, AIF1L, CNTN2, FNDC3B, CYCS, CD200R1, BLCAP, SIX4, SLC39A1, ACVR2B, DBT, DCAF8,
SLC18B1, MAGI3, KLHL15, SLC5A3, ENC1, MYADM, DENND1A, TNRC6B, NSD2, SF3A1, STRBP, QKI, RHBDD1, ARHGEF40, C2orf68, SYNM, REEP5, IL6ST, DVL3, AMMECR1, MOCOS, SLC1A5, LARP1, TPM4, ZRANB2,
PCDHA4, NCOA7, PCDHA1, C1D, RICTOR, RHOQ, MFAP3, PCDHA9, DLAT, RABGAP1, ARHGAP5, PCDHGB1, PPP2CB, TIMP3, ASB13, ATG9A, GAS7, CTTN, BSG, CERK, XPO1, CDK13, PPP1CA, TRIM8, SREBF1,
CBFB, GK5, ELOVL5, CALD1, ACP1, PODXL, ELOVL1, STK38L, PHACTR2, PCDHGB7, N4BP2L1, NNAT, TIAM1, PI15, TCAIM, POU2F1, COL4A6, BCL2, TYMS, RAPGEF5, CNNM1, FNBP1, MED28, TMED5, PIP5K1A,
AL358472.7, SLC16A2, MAML3, FGD4, LY6E, GIGYF1, FURIN, INSIG1, RAB8A, PKP4, RSBN1, ZDHHC16, SPIN1, TRIP10, PLAU, NFIX, TRIP13, PRKAR1A, VAT1, TULP4, CWC25, BRD3, CALCOCO2, NUP62, KIF5A,
LAMP1, TOP1, STAT3, NCOA3, CBLN4, JAGN1, CD109, METAP1, ZC3HAV1, TXNDC5, KIF3A, BHMT2, CCDC124, KLHL6, MAP3K20, PCDHGA9, STAU2, TRMT10B, GABPB1, HDLBP, APPL1, MIDN, WWC2, POLR2E, MID1,
KMT2A, CCP110, SV2B, ZNF689, SEC23B, ZNF609, TRMT1L, RFTN1, MAFG, TMEM167A, UNC119B, IER5, LIPA, FBXO11, PTPN1, ACADS, MBNL1, HIP1, MUL1, BICRAL, MRPL19, UNC13A, IRF1, DENND6A, OSBPL8,
F11R, ADCY6, SETX, MXD1, CIAO1, AL121758.1, CYP20A1, ZNF217, RACGAP1, ZFP36L1, XIRP1, ZNF536, RAB43, BCL9L, PPP1CB, AASDHPPT, IPO7, MTF1, AARS2, CCND2, RPL4, PSMD6, ZNF417, DDX42, CPEB3,
CNEP1R1, DDX3X, WSB1, ASH1L, ANKRD27, ARL13B, WDR17, ATP11B, KCNMB4, PCDHA12, MAU2, INHBA, FKBP15, ZNF714, PRP4K, TENT5A, MANEAL, TLN1, MZT1, SCN3B, RNF141, MTSS1, MTDH, SEPSECS, WDCP,
CLIC4, PNRC2, ATP6V1G1, PIP4K2B, SMAD2, SLC39A10, DYNLT1, UNG, RSL24D1, FARSA, PIGQ, EIF1, PGAM1, IST1, KPNA4, ZNF652, GABBR2, NPEPPS, ZFHX3, CCDC12, HYCC2, INPPL1, DOCK10, RHOBTB3, DCTN4,
NEBL, NOS1AP, GPRC5A, COPG1, PIP5K1C, MKLN1, SIRPA, PCDHA2, ZBTB34, CDCP1, NOL12, LPGAT1, STAT5B, AP5B1, NBN, NAB1, TAF5L, SMUG1, MLXIPL, GDAP2, SLC39A14, CTH, CNOT2, TUBB4A, TMEM67,
EXOC7, LMNB2, RHOBTB1, KIF23, RABGAP1L, PMF1, AGFG2, BZW1, NFAT5, KAZN, SPOUT1, MEF2C, COL4A2, TPD52L2, DZIP3, RAB3GAP2, KLHL20, RAB2A, ZNF460, SMC1A, CELSR3, ERLIN2, KPNA3, IFT56, HP1BP3,
NDEL1, VPS26B, APPBP2, SCAMP5, PCDHA13, PCDHGB6, DCP1A, LARS1, STX7, FOXG1, CDON, IGF2R, ZNF207, PCDHGB4, UBAP1, PTTG1IP, AL441992.2, TNPO2, TRIM44, NXPH1, KRTAP20-2, SRP72, SRP9, MEGF9, MEX3A,
NEFL, SARM1, MTCL1

microRNA: hsa-miR-215-5p
